microRNA set: BUB1B
Species: Homo sapiens
Database: miEAA, miRTarBase mature

microRNAs (4):
- hsa-miR-192-5p
- hsa-miR-193b-3p
- hsa-miR-215-5p
- hsa-miR-22-3p
